# P granule

Organism: Homo sapiens
Source: Gene Ontology annotations
Aspect: cellular component
Evidence codes: IBA biological aspect of ancestor; IEA electronic annotation; ISS sequence or structural similarity

A small cytoplasmic, non-membranous RNA/protein complex aggregate in the primordial germ cells of many higher eukaryotes.

Genes annotated directly (11):
- PIWIL4 (piwi like RNA-mediated gene silencing 4): is active in, IBA | located in, ISS
- TDRD7 (tudor domain containing 7): is active in, IBA | located in, IEA
- HENMT1 (HEN methyltransferase 1): located in, ISS
- TDRKH (tudor and KH domain containing): is active in, IBA | located in, IEA
- EXD1 (exonuclease 3'-5' domain containing 1): located in, ISS
- MOV10L1 (Mov10 like RNA helicase 1): is active in, IBA | located in, ISS
- PIWIL1 (piwi like RNA-mediated gene silencing 1): is active in, IBA | located in, ISS
- CARHSP1 (calcium regulated heat stable protein 1): located in, ISS; IEA
- MAEL (maelstrom spermatogenic transposon silencer): located in, ISS; IEA
- PIWIL2 (piwi like RNA-mediated gene silencing 2): is active in, IBA | located in, ISS; IEA
- TDRD1 (tudor domain containing 1): is active in, IBA | located in, ISS; IEA

Genes annotated directly: is active in, IBA (10):
DDX3X, DDX3Y, DDX4, HELZ, HELZ2, MOV10, PIWIL3, SNRPG, SNRPGP15, TDRD6

Further genes annotated to more specific terms (7):
ANKRD34A ANKRD34B ANKRD34C ASZ1 GTSF1 TDRD5 TDRD9

Identifier: GO:0043186
Parent terms: is a cytoplasmic ribonucleoprotein granule; part of germ plasm
Child terms with annotated genes: pi-body (10); piP-body (6)
